regulation of DNA replication origin binding
Homo sapiens, miEAA, miRPathDB GO Biological process mature

microRNAs (1):
hsa-miR-193b-3p
